negative regulation of pyruvate decarboxylation to acetyl-CoA
Drosophila melanogaster, Gene Ontology annotations

Any process that stops, prevents or reduces the frequency, rate or extent of the chemical reactions and pathways resulting in the formation of acetyl-CoA from pyruvate. In most organisms, this pathway links glycolysis to the TCA cycle, by a series of three reactions carried out by a multisubunit complex called the 'pyruvate dehydrogenase complex', even though pyruvate dehydrogenase activity describes only one of those reactions.

Identifier: GO:0160218
Synonyms: negative regulation of acetyl-CoA biosynthetic process from pyruvate
Parent terms: is a regulation of pyruvate decarboxylation to acetyl-CoA; is a negative regulation of acetyl-CoA biosynthesis
Regulates: negatively regulates pyruvate decarboxylation to acetyl-CoA
Aspect: biological process
Evidence codes: TAS traceable author statement

Genes annotated directly (1):
- Sirt4 (Sirtuin 4): involved in, TAS PMID:31701655
